gallbladder development
Bos taurus, Gene Ontology annotations

The progression of the gallbladder over time, from its initial formation to the mature structure. The gallbladder is a cavitated organ that stores bile.

Identifier: GO:0061010
Parent terms: is a animal organ development; part of hepaticobiliary system development
Aspect: biological process
Evidence codes: IEA electronic annotation

Genes annotated directly (1):
- NIPBL (NIPBL cohesin loading factor): involved in, IEA
